Organism: Homo sapiens
Source: Alliance of Genome Resources disease annotations
Evidence codes: IAGP association of genotype and phenotype; IEP expression pattern

Associated genes (2):
- CXCL8 (C-X-C motif chemokine ligand 8): marker, IEP PMID:31365117
- HLA-DQB1 (major histocompatibility complex, class II, DQ beta 1): implicated, IAGP PMID:23710940

Disease: chikungunya
A viral infectious disease that results in infection located in joint, has material basis in Chikungunya virus (Alphavirus chikungunya), which is transmitted by Aedes mosquito bite. The infection has symptom fever, has symptom arthralgia, and has symptom maculopapular rash.
Identifier: DOID:0050012
Synonyms: chikungunya fever; Chikungunya Virus Infection; Chikungunya Virus Infections
Parent terms: is a Alphavirus Infections
